Organism: Homo sapiens
Source: Harmonizome dataset TargetScan Predicted Conserved microRNA Targets
Set type: microRNA
Association: target gene-microRNA associations predicted using conserved miRNA seed sequences
Measurement: association by computational motif search

Genes (1260):
MOB4 SEL1L3 CD28 KDSR FZD10 CBX2 YRDC POLR3F HSPE1-MOB4 ZNF622 KIF21A PRDM4 SMAD7 OMG ASH1L PIP4P2 GALNT13 XPO7 NLRX1 FGF2 EMC4 TENM2 STK33 TMC7 KIF23
ZBTB34 CCNE1 RPS6KA6 PLAG1 RBM6 SIRT4 SLC20A2 PEX13 TMEM100 ATXN2 WNT3A ATXN7L2 SYDE2 N4BP1 USP25 BTAF1 RS1 TNFSF13B DMTF1 CFAP45 PTH SYT10 LSM11 ZMYM2 RIC1
MGAT4A FUBP1 RIMKLB AQP11 EPHA7 CAPZA2 HELZ GLT1D1 SALL1 DCLK1 PSMD7 ARHGAP20 DYNC1LI2 LAMP2 UBR3 KCNK10 KLHDC8B CDK17 NAPG ZNF691 SMURF1 C1orf21 C12orf76 RSPO3 KATNAL1
RUNDC3B SLC35G1 SON SEPTIN2 WIPI2 RBM12 LINC01565 PHKA1 PLEKHA5 DESI1 OSCP1 SLC11A2 STYX SLC2A3 CD2AP SIPA1L2 KCNN4 RECK RREB1 TMEM74B RASGEF1B STOX2 GHR P3H2 EYA1
CACUL1 VEGFA ZBTB39 SLC2A14 RAB9B GOLGA1 MBNL2 ST8SIA3 PTPRR CDC37L1 TVP23C SGK1 CHEK1 MED26 UBE4B CLDN12 CPEB2 SYT3 SKIL GPR63 CDCA4 LRRK1 CBX4 ARPP19 DCAF8
UBQLNL SLC13A3 ZHX3 PISD PIK3R1 HTR4 CLCN4 NISCH PPP1R11 AKT3 YOD1 YTHDC1 WEE1 TLE4 GSTCD NHLRC2 SRPRA FBXO21 VPS33B KIF5A PRRC2C CPEB3 WNT4 ATP7A MKNK1
ISLR HSPG2 ZNRF2 AKAP11 NOS1 SOBP MYLK SLC39A10 ACTR2 FBXW7 PCDH9 PLSCR4 IRAK2 TRIM35 DYRK1B ALOX12 GLS2 MEOX2 BTRC MTMR3 SNRK SOCS6 WBP11 LARGE2 MYB
ZNF449 NEBL PRKAR2A FERMT2 ETFRF1 WNK3 LRP2 ALAD FNIP2 IHH MIPOL1 COL12A1 SETD1B ODAPH FAT4 FAM81A SETD3 MAP2K1 PLPP1 RAF1 AGK ESRP2 SPAG7 MINDY2 NDP
DDX3Y KIF5C CNNM2 PHF19 MYO5A TMEM255A SYT4 TSPYL2 YWHAH ARL3 SLC4A4 DCTN5 C2orf42 SNCG CYP26B1 SKI SYPL1 RSBN1 PWWP2B TBPL1 B4GALT1 PAFAH1B2 CBFA2T3 FGF18 CDC42SE2
CDK5R1 TCAIM SPEN TRAM1 GFAP ATXN7L1 RBBP6 GNAI3 FNTA PLEKHA1 MOB3B MIGA1 PDIK1L DDX3X ANO3 CC2D1B COBLL1 TRABD2B RNF125 PCDH17 FASN RARB DENND4A PLRG1 TFAP2D
ZNF362 TARBP2 PIP4P1 PAQR3 PAPPA EIF3A MYRIP ELMOD1 PFKFB4 PCGF5 ESPN EML6 RAP2C IKBKB E2F7 RAB9A ASNSD1 LURAP1 E2F3 GAREM1 TRIP11 COL24A1 USP3 PPP6C HSPA4L
USP15 RBM24 LRP6 AMOTL1 SALL4 STK38L SPTBN2 PAG1 PDCD11 SLC7A2 IPO7 DNAJB4 CASK STRADB SNX16 SESN1 MAFK LATS2 MYT1L VPS4A ATP13A3 TBP LRP1B SLC9A8 SLC12A2
NYNRIN PPM1A TBC1D9 USP42 USP19 ARL2 IL15 HAPSTR1 TM7SF3 GNA12 CASR GRM7 PLXNA4 BDNF SYNDIG1 RNF138 ARPP21 TLK1 HECTD4 LITAF PTPRD PNPLA6 TUBA1A PABIR2 BAG5
LRIG2 GALNT7 SUCO HIGD1A SCN8A GCC2 CRIM1 SCOC RNF217 VEGFD STXBP3 COP1 CEP85L DPY19L4 HOXA10 AMER1 NOTCH2 SMIM13 SWAP70 SEH1L PTPN3 LRIG1 MAP3K21 DCAF10 SH3GL2
RASSF8 ETNK1 ELK4 HMGA1 KALRN ZCCHC3 TGFBR3 PPIL4 CCNT2 SERBP1 LMTK1 TSPAN5 YAP1 SIDT2 UBE2J1 FAM91A1 ACOX1 PHC3 KPNA3 ANKRD13B SPTLC1 OTOGL EN2 ADAMTSL3 CHAC1
PNISR ATG14 ENAH ZSWIM3 CUL2 SLC9A6 COG5 SEMA3A RBMS1 PDCD6IP PANK1 PHACTR2 KRTAP11-1 UNC5B TMEM33 CSRNP1 ZNRF3 GOLT1B BPIFA1 EGLN1 CLCN5 PYM1 RIPOR2 ZBTB46 ZBTB9
ZDHHC14 SVEP1 HOXC8 TVP23B C1QL3 PPM1D KL ASPNAT GRAMD2B PTCH1 COPS2 AEBP2 NSG1 ZC2HC1A UBE2Q1 CHD6 WWC1 RPS6KA3 GLUD1 CD163 SEMA6D RNF213 SOX6 SEMA3D CARM1
UBN2 CAPN6 PDK4 NAPEPLD GPN1 LRRN3 ENTPD7 SSR1 PCMT1 DLL1 BFAR ZNF654 SLC24A1 KCTD1 KCNK15 FNDC3B SCAI PLPP3 VAMP1 BCL7A RAD23B CERT1 TAB3 MYLK4 MAP3K20
HTR2A STARD13 TLCD2 GATAD2B CDC27 FGF9 EVI5 HEPHL1 RNF41 AKAP12 CHORDC1 ANKIB1 GPATCH8 GABARAPL1 ACSL4 ITGA2 ACVR2B KANK1 CDC23 AXIN2 CD69 SLC30A4 CDC42 ZBTB44 NUP50
EIF2B5 EXOC3L2 STX17 EIF4B CCDC178 GGA3 CHIC1 PTHLH RELN RFLNB GRB10 CMC4 SCAF11 UBE4A FGF7 G2E3 CYLD SEMA5B BTLA MN1 TNRC6B ADAMTS5 ATP2B3 SLC41A2 RNF183
AMOT CCND1 AHCYL2 SOS2 JARID2 TRAK1 ABL2 G0S2 DSEL SYS1 KCTD8 NAA15 DCUN1D4 PPFIA2 LMAN2L MOCS1 RCOR3 FLT3 ADORA2A SH2D2A IGF2R DENND2C GTF2H5 FCHSD1 YWHAQ
IST1 LRRC15 ZNF367 DZIP1 SINHCAF ZCCHC2 PTPRM KCNAB1 BMPR1A FCHSD2 WWP1 PCBP4 PMM1 AP2A1 LRRFIP2 ARHGEF9 ARMCX2 NRG1 DYRK2 DCP1A IRS2 PID1 MNT EDA TRANK1
CSDE1 TMEM41B CCDC126 MON1B UNC80 ADGRL2 CHP1 PABIR1 CRKL WNT7A CNTNAP1 UBL3 TASP1 EYA4 PLA2G15 ANKRD34C ATP1B4 NCOR2 SUZ12 SNX33 TMCC1 IPPK SLC35B2 SMURF2 ZNF518B
VAMP8 HECTD1 ABCF1 PAX7 LAMC1 GAN NXPH1 TRIM36 SPOCK3 HCN1 PRSS12 PCDHAC2 PCDHAC1 TTC14 PCDHA10 PCDHA11 PCDHA12 PCDHA13 ZC3H6 NUP210 ARHGAP42 COPS7B RNF111 FOXO1 AGO4
CMPK1 PURA AGPAT3 CHD2 WSB1 SELENOI FSD1 MARCHF5 RTN4 PLAGL1 PCDHA2 PCDHA3 PCDHA1 PCDHA6 PCDHA7 PCDHA4 PCDHA5 PCDHA8 PCDHA9 CNIH3 PDK3 FKBP1A DCAF7 EPB41L4B C8orf58
NBR1 IL10RA SYNRG SETD6 GORASP2 GABPA IRS1 TTL UNC13A ZBTB41 ATG9A PPP2R5C IDH3A KDR RAD9A KBTBD2 TAF7L ZKSCAN1 SLC25A22 PRPS2 CHRNE MYBL1 ARL5B CCDC88C UBXN10
SMAD5 INSR KPNA4 PIP4K2C SYTL2 RASSF5 NXPE3 SRPK1 SLC1A2 SUMO3 RIF1 ZNF275 FAM135A PCM1 SIAH1 TEX19 VPS26C ZNF423 DCAF5 TLL1 ESRP1 OCRL PRKG1 BAG4 CDC14B
GALNT1 FAM110C CHD7 ZBTB43 KATNB1 RTL3 MBD1 LCA5 ARHGAP5 PI4K2B ANLN TMEM135 WDR82 FOSL1 MAP4 RICTOR VTI1A ADNP2 NAA25 C11orf68 FZD6 CCDC28A CDC25A PNRC2 DRP2
HAS2 SFXN1 GLCE MLH3 SORT1 EDAR WASL RAB11FIP2 PPM1H POP4 TRIM37 SCN4B PHIP TGIF2 TMEM250 ADGRA2 PLXNA2 ANKRD34A C1orf226 CD164 ARFGAP2 ATF7IP2 FAM133B SPRYD3 PAM
PDPR WAPL LHFPL4 SLITRK6 CDC25B FAM199X BSDC1 BORCS6 THUMPD1 PEX5 ISOC1 CREBZF PRR11 MTFR1L RAB3D CXCL10 DRD1 RAB40B GRK2 NFRKB DENND6A TNFAIP1 SFXN3 BACE1 PDIA6
ZMAT3 TAF15 SHOC2 CPD M6PR SLC25A43 DOLPP1 MAMSTR HNRNPA2B1 ZYX ITGA10 SPRED1 POM121 CTNNBIP1 AK4 RASL12 TMEM121B PIEZO1 EZH1 ELMO2 PHLPP2 CSRNP2 COPS7A RORA EGLN2
AMIGO3 STK38 DNAJA2 PARD6B KSR1 POM121C ADAMTS1 MAPRE1 CAMKV ZNF436 SYNJ1 PPP2R1A STX1A SMPD1 ZFHX4 AGAP3 CAMSAP1 HDGF MAP3K13 KIAA1549 ACVR2A PDCD4 HMGA2 PBX3 ZNF697
TACC1 PLXNB1 LCORL CSMD1 ESRRG SOX5 RANBP3 LY6E NCKIPSD TPPP3 SNX13 PARM1 FGFR1 RAB43 CLDN2 PRPF38A KCNQ5 OTUD4 CALU HNRNPA1 JPH1 ANGEL1 MAP3K4 ABCG4 PPT2
MARCHF4 DIXDC1 SHROOM3 CDC42EP2 RBM20 RUBCN UBFD1 SLC24A3 HMBOX1 SLC43A1 DLL4 SLC39A9 NR2C2 NFE2L1 ARHGDIA HOXC11 FRYL MIDEAS TIMM10B OTX1 ENTREP3 MYO1C VAMP7 LIPE KCNC4
NFATC3 LAMTOR3 ACSL1 SLC4A7 FAM219A MYADM RIC8A SMYD4 IRF2BPL PPP6R2 KRTAP4-4 MMP24 ESRRA CAPRIN1 SRP72 HTRA2 EIF4E KBTBD4 BCL2L2 SUPT16H SMYD5 AP1S3 ZNF532 KIF1C QKI
TMEM245 SMAP2 CARD10 MTMR4 PODXL SAMD4A HOXA3 ABTB2 TMEM154 PIK3C2A IRF2BP1 ARHGAP35 KHNYN CDV3 HPSE2 RUNX1T1 TBC1D2B SLC5A3 GPAT4 XPR1 CCNYL1 CNOT6L SNX1 PRKAB2 CCN4
HPCAL4 CRTC3 AMMECR1 MAPK1IP1L GIT1 TCF3 GPR153 RASSF2 SLC6A4 FHIP2A PUF60 TRIM66 RHOBTB2 MAK STXBP1 SLC35A4 STIM1 TXNIP CDCA7L TMEM87A NKD1 CCND2 TBC1D20 USP31 TMEM87B
FYRD1 SLC22A17 VAT1 FBXO17 PDAP1 OGT MMD SYDE1 CCND3 BHLHE41 MAP1A ADGRL1 EMX1 NOL4L IL2RB ZBTB33 TSC22D3 RNF43 NF1 SPSB4 ZC3H11A MIB1 CRACR2B DNAL1 ASB7
PIM1 NECTIN1 SLC4A8 LMOD1 KIF3B WDR47 CNKSR2 RAB8B VPS37C LUZP1 REXO1 CYB561A3 FRY FBXO27 DLST HOXC13 FGF1 RELT NRARP DDX54 KMT2C TMEM248 C5orf63 C2orf72 PLCD1
EPHA1 ADAMTS18 ERLIN2 SNTB2 NUAK1 PTPRJ AHNAK2 ALX4 CAB39 DNAJC16 DMTN ACTR1A SCN3A IRF4 VMA21 BCR ISY1-RAB43 LCOR CX3CL1 ELL RAB4B BAZ2A RAPGEF2 PHF20 IGF1
ZDHHC22 PAFAH1B1 PLEKHH1 ASPH SCMH1 PI4KB USP14 FBXL20 ARMH3 EXTL3 BPTF RPRD2 MED1 MINK1 TXLNG GPR88 ZNF609 RGMA CNIH2 USP2 BTG2 NRP2 NLGN1 KCNJ11 MAP3K9
CNN1 ERG28 FBXO10 ANKS1A TFAP4 DENND1B DIAPH1 BAIAP2 A1CF KIF1B DEF8 NCS1 APLN LDOC1 FZD4 RETREG2 UBAP1 WSCD1 FURIN ZNF831 AFF4 GATAD2A PHLDA3 CTDSPL EXOC5
CCDC85C ADGRB1 POU2F1 SIDT1 EPB41L1 PPIH PSKH1 IPO9 MSL1 TOMM20 SENP5 DCUN1D5 ATXN7L3 CCNJL PRKCD ATP2B2 SEPTIN11 IGF1R HR RNF144B ABI2 ARHGAP32 PIM3 PTCH2 TXN2
PURB WNT5B U2SURP PPFIA3 HMGXB4 CDS2 CREBRF USP12 KLC2 CLUH CDK12 BACH2 ATG13 ZFHX3 PPP1R3F ELL2 CACNB1 GIGYF1 MAP7 SMAD3 TYRO3 CREB5 TFCP2L1 LYPLA2 SFTPB
CRAMP1 SOS1 DHDDS NFS1 GABRE VAPB TNFSF9 NAV1 RBMS3 SHROOM4 IP6K1 GRIN1 FBXO33 CCDC6 FADS6 RAPGEFL1 CASZ1 SOWAHC XPO4 EFNB2 WDTC1 TFEC CLOCK TMEM178B HIPK2
GRK3 CTIF SH3BGRL2 UHMK1 PAK5 STXBP5 CASKIN1 KY LIN28A ARL10 LIMS1 NPAS3 CHD9 SIX4 ATP6V1B2 BCL9L UQCC1 PSME3 PELI2 CALM1 TEAD1 PEDS1-UBE2V1 ETV1 UBE2V1 SBNO1
PKDCC TBL1XR1 RNF24 TRIP10 FOXK1 FKBP5 SLC7A1 INSYN2A BICDL1 ZER1 OSTM1 PAX2 PAK2 GSE1 RAPGEF1 GNA13 SESTD1 AREL1 CEP68 RAB11FIP5 RIMS3 DICER1 GTPBP1 PPM1E KLHL18
STRN DEDD UNG TMEM170B BCL2 ILDR2 ATXN1L SESN2 TRAF3 KCNE4 NFIC CBX5 DHTKD1 CLEC16A CHD5 LRRC58 PRELP NUCB1 GPC6 VAV2 ZFAND5 SPRY3 SLC36A1 FHDC1 STRBP
NMNAT2 KMT2A ZC3H12B KRAS CEP350 KPNA1 IL36RN TFDP2 TRAF6 AGFG2 KCNJ2 YIPF6 KLHL15 ANKRD33B ERC2 PRTG CACNA1E PTGR3 KMT2D TAOK1 TNPO1 TSPAN9 TRIM2 CLSPN FOXP2
LDLRAD4 CLASP1 NECTIN2 ACACA ZNF629 UTP25 TET3 SPRY4 NEURL1B TSC1 CTDSP2 PGM2L1 PHF21A ARHGAP26 NUFIP2 ONECUT2 FRS2 AGO1 ATXN7L3B SUSD6 MLLT6 ZNF652 RLIM DLGAP2 NDOR1
ANKRD40 HTR2C LPP EIF5A2 MRAS AMMECR1L FIGNL2 SGCD FMNL3 CDK6

Gene list: hsa-miR-497
microRNA 497. microRNAs (miRNAs) are short (20-24 nt) non-coding RNAs that are involved in post-transcriptional regulation of gene expression in multicellular organisms by affecting both the stability and translation of mRNAs. miRNAs are transcribed by RNA polymerase II as part of capped and polyadenylated primary transcripts (pri-miRNAs) that can be either protein-coding or non-coding. The primary transcript is cleaved by the Drosha ribonuclease III enzyme to produce an approximately 70-nt stem-loop precursor miRNA (pre-miRNA), which is further cleaved by the cytoplasmic Dicer ribonuclease to generate the mature miRNA and antisense miRNA star (miRNA*) products. The mature miRNA is incorporated into a RNA-induced silencing complex (RISC), which recognizes target mRNAs through imperfect base pairing with the miRNA and most commonly results in translational inhibition or destabilization of the target mRNA. The RefSeq represents the predicted microRNA stem-loop. [provided by RefSeq, Sep 2009] (NCBI Entrez Gene Database, 574456)
Link: http://www.targetscan.org/cgi-bin/targetscan/vert_70/targetscan.cgi?mirg=hsa-miR-497
